# Prazosin

Organism: Homo sapiens
Source: Harmonizome dataset CTD Gene-Chemical Interactions
Set type: chemical
Association: gene-chemical associations by manual literature curation
Measurement: association by literature curation

A member of the class of piperazines that is piperazine substituted by a furan-2-ylcarbonyl group and a 4-amino-6,7-dimethoxyquinazolin-2-yl group at positions 1 and 4 respectively. (Chemical Entities of Biological Interest Ontology, CHEBI_8364)

Genes (40):
PLCB1 AVP CCL5 CXCL8 SLC22A3 ADRA1B ADRA1D NOS2 NCF1 ADORA3 CYP1A2 CREB1 MAPK3 SPN ABCG2 SHC1 RPS6KB1 PLCD1 MAPK1 ADORA2A FN1 EDN1 SLC22A1 ADRA1A TYR
OXT SLC22A2 IGF1 NPPA RPS6KB2 REN PLCB3 ADORA1 ADRA2A PLCG1 G6PD FOS LHB NPY ABCB1

Link: http://ctdbase.org/detail.go?type=chem&acc=D011224
